NONHSAG052174
Homo sapiens, miEAA, NPInter precursor

microRNAs (2):
- hsa-mir-150
- hsa-mir-451a
